Organism: Rattus norvegicus
Source: Gene Ontology annotations
Aspect: biological process
Evidence codes: IBA biological aspect of ancestor; IEA electronic annotation; ISO sequence orthology; ISS sequence or structural similarity

Genes annotated directly (2):
- Gtpbp3 (GTP binding protein 3): involved in, ISS; ISO
- Mto1 (mitochondrial tRNA translation optimization 1): acts upstream of or within, ISO | involved in, IBA; IEA; ISO

Further genes annotated to more specific terms (1):
Trmu

GO term: mitochondrial tRNA wobble uridine modification
The process in which a uridine in position 34 of a mitochondrial tRNA is post-transcriptionally modified.
Identifier: GO:0070899
Parent terms: is a tRNA wobble uridine modification; is a mitochondrial tRNA modification
Child terms with annotated genes: mitochondrial tRNA wobble position uridine thiolation (1)
